Organism: Homo sapiens
Source: Harmonizome dataset Reactome Pathways 2014
Set type: pathway

Genes (568):
A2M, ABCA1, ABCB11, ABCB4, ABCC1, ABCC3, ABCD1, ABCG1, ABCG5, ABCG8, ABHD5, ACAA1, ACACA, ACACB, ACADL, ACADM, ACADS, ACADVL, ACAT1, ACER1, ACER2, ACER3, ACHE, ACLY, ACOT8,
ACOX1, ACOX2, ACOX3, ACSL1, ACSL3, ACSL4, ACSL5, ACSL6, AGPAT1, AGPAT2, AGPAT3, AGPAT4, AGPAT5, AGPS, AGT, AKR1B1, AKR1C1, AKR1C2, AKR1C3, AKR1C4, AKR1D1, ALAS1, ALB, ALOX12, ALOX12B,
ALOX15, ALOX15B, ALOX5, ALOX5AP, AMACR, AMN, ANGPTL4, ANKRD1, APOA1, APOA2, APOA4, APOA5, APOB, APOC2, APOC3, APOE, APOF, ARF1, ARF3, ARSA, ARSB, ARSD, ARSF, ARSG, ARSH,
ARSI, ARSJ, ARSK, ARSL, ASAH1, ASAH2, BAAT, BCHE, BDH1, BMAL1, BMP1, CARM1, CAV1, CBR1, CCN2, CCNC, CD36, CDIPT, CDK19, CDK8, CDS1, CDS2, CEL, CEPT1, CERK,
CERS1, CERS2, CERS3, CERS4, CERS5, CERS6, CERT1, CETP, CGA, CH25H, CHAT, CHD9, CHKA, CHKB, CHPT1, CLOCK, CLPS, COQ2, COQ3, COQ5, COQ6, COQ7, CPT1A, CPT1B, CPT2,
CRAT, CREBBP, CRLS1, CROT, CSNK1G2, CTSA, CUBN, CYP11A1, CYP11B1, CYP11B2, CYP17A1, CYP19A1, CYP1A1, CYP1A2, CYP1B1, CYP21A2, CYP24A1, CYP27A1, CYP27B1, CYP2C19, CYP2C8, CYP2C9, CYP2J2, CYP2R1, CYP2U1,
CYP39A1, CYP46A1, CYP4A11, CYP4A22, CYP4B1, CYP4F11, CYP4F2, CYP4F22, CYP4F3, CYP4F8, CYP51A1, CYP7A1, CYP7B1, CYP8B1, DECR1, DEGS1, DEGS2, DGAT1, DGAT2, DHCR24, DHCR7, DPEP1, DPEP2, DPEP3, EBP,
ECHS1, ECI1, ELOVL1, ELOVL2, ELOVL3, ELOVL4, ELOVL5, ELOVL6, ELOVL7, ENPP7, EP300, EPHX2, ESRRA, ETNK1, ETNK2, FABP1, FABP4, FABP6, FADS1, FADS2, FAR1, FAR2, FASN, FDFT1, FDPS,
FDX1, FDX2, FDXR, FHL2, FIG4, G0S2, GALC, GBA1, GBA2, GBA3, GC, GGPS1, GGT1, GGT5, GK, GK2, GK3, GLA, GLB1, GLB1L, GLIPR1, GM2A, GNPAT, GPAM, GPAT2,
GPAT3, GPAT4, GPCPD1, GPD1, GPD1L, GPD2, GPX1, GPX2, GPX4, GRHL1, HACL1, HADH, HADHA, HADHB, HDAC3, HELZ2, HEXA, HEXB, HMGCL, HMGCR, HMGCS1, HMGCS2, HPGD, HPGDS, HSD11B1,
HSD17B1, HSD17B12, HSD17B3, HSD17B4, HSD17B7, HSD3B1, HSD3B2, HSD3B7, HSPG2, IDH1, IDI1, IDI2, INPP4A, INPP4B, INPP5D, INPP5E, INPP5J, INPP5K, INPPL1, INSIG1, INSIG2, KDSR, KPNB1, LBR, LCAT,
LCLAT1, LDLR, LDLRAP1, LGMN, LHB, LIPC, LIPE, LPA, LPCAT1, LPCAT2, LPCAT3, LPCAT4, LPGAT1, LPIN1, LPIN2, LPIN3, LPL, LRP2, LSS, LTA4H, LTC4S, MAPKAPK2, MBOAT1, MBOAT2, MBOAT7,
MBTPS1, MBTPS2, MCEE, ME1, MED1, MED10, MED11, MED12, MED13, MED13L, MED14, MED15, MED16, MED17, MED18, MED19, MED20, MED21, MED22, MED23, MED24, MED25, MED26, MED27, MED29,
MED30, MED31, MED4, MED6, MED7, MED8, MED9, MGLL, MLYCD, MMAA, MMUT, MSMO1, MTM1, MTMR1, MTMR14, MTMR2, MTMR3, MTMR4, MTMR6, MTMR7, MTTP, MVD, MVK, NCOA1, NCOA2,
NCOA3, NCOA6, NCOR1, NCOR2, NEU1, NEU2, NEU3, NEU4, NFYA, NFYB, NFYC, NPAS2, NPC1L1, NR1D1, NR1H4, NRF1, NSDHL, OCRL, OSBP, OXCT1, P4HB, PCCA, PCCB, PCYT1A, PCYT1B,
PCYT2, PDSS1, PDSS2, PEMT, PEX11A, PGS1, PHOSPHO1, PHYH, PI4K2A, PI4K2B, PI4KA, PI4KB, PIK3C2A, PIK3C2B, PIK3C2G, PIK3C3, PIK3CA, PIK3CB, PIK3CD, PIK3CG, PIK3R1, PIK3R2, PIK3R3, PIK3R4, PIK3R5,
PIK3R6, PIKFYVE, PIP4K2A, PIP4K2B, PIP5K1A, PIP5K1B, PIP5K1C, PISD, PITPNB, PLA2G10, PLA2G12A, PLA2G1B, PLA2G2A, PLA2G2D, PLA2G2E, PLA2G2F, PLA2G3, PLA2G4A, PLA2G4B, PLA2G4C, PLA2G4D, PLA2G4E, PLA2G4F, PLA2G5, PLA2G6,
PLAAT3, PLB1, PLBD1, PLD1, PLD2, PLD3, PLD4, PLD6, PLIN1, PLIN2, PLPP1, PLPP2, PLPP3, PLTP, PMVK, PNLIP, PNLIPRP1, PNLIPRP2, PNPLA2, PNPLA3, PNPLA8, POMC, PPARA, PPARD, PPARG,
PPARGC1A, PPARGC1B, PPM1L, PPP1CA, PPP1CB, PPP1CC, PRKAA2, PRKAB2, PRKACA, PRKACB, PRKACG, PRKAG2, PRKD1, PRXL2B, PSAP, PTDSS1, PTDSS2, PTEN, PTGDS, PTGES, PTGES3, PTGIS, PTGR1, PTGS1, PTGS2,
PTPMT1, RAN, RGL1, RORA, RXRA, SACM1L, SAR1B, SC5D, SCAP, SCARB1, SCP2, SDC1, SEC23A, SEC24A, SEC24B, SEC24C, SEC24D, SELENOI, SGMS1, SGMS2, SGPL1, SGPP1, SGPP2, SIN3A, SIN3B,
SLC10A1, SLC10A2, SLC25A1, SLC25A17, SLC25A20, SLC27A1, SLC27A2, SLC27A5, SLC44A1, SLC44A2, SLC44A3, SLC44A4, SLC44A5, SLCO1A2, SLCO1B1, SLCO1B3, SMARCD3, SMPD1, SMPD2, SMPD3, SMPD4, SP1, SPHK1, SPHK2, SPTLC1,
SPTLC2, SPTLC3, SQLE, SRD5A1, SRD5A2, SRD5A3, SREBF1, SREBF2, STAR, STARD4, STARD5, STARD6, STS, SULT2A1, SUMF1, SUMF2, SYNJ1, SYNJ2, TAFAZZIN, TBL1X, TBL1XR1, TBXAS1, TEAD1, TEAD2, TEAD3,
TEAD4, TECR, TECRL, TGS1, TIAM2, TM7SF2, TNFRSF21, TPTE, TPTE2, TRIB3, TXNRD1, UGCG, UGT1A9, VAC14, VAPA, VAPB, WWTR1, YAP1

Set: Metabolism of lipids and lipoproteins
Link: http://www.reactome.org/PathwayBrowser/#/R-HSA-556833
